Gene list: thp1
Species: Homo sapiens
Database: Harmonizome dataset GeneRIF Biological Term Annotations
Set type: biological term
Association: gene-biological term associations from literature-supported statements describing functions of genes
Measurement: association by literature curation

Genes (188):
ABCA1, ABCB1, ABCG1, ACE2, ACTR2, ACTR3, ACVR1B, ADAM19, ADIPOQ, ADORA2A, AGER, AGT, AGTR1, AKT1, ANGPTL4, ANXA2, APOB, APOH, APP, ARHGEF7, BAD, BAK1, BCL2A1, BSG, CASP1,
CAV1, CCL2, CCL23, CCL3, CCL4, CCL5, CCR1, CCR7, CD200, CD200R1, CD209, CD300LF, CD36, CD4, CD40, CD44, CEBPA, CNR2, CR1, CREB1, CRH, CRP, CX3CL1, CXCL1, CXCL10,
CXCL8, CYP19A1, DNASE2, ENPP2, F11R, F3, FADS1, FCER2, FLT1, FOS, GADD45G, GPR119, GSK3B, H2AX, HIF1A, HMOX1, HNRNPH1, HRH2, ICAM1, IDO1, IFI16, IFNG, IGF1, IKBKB, IL12B,
IL15, IL18, IL1B, IL21R, IL32, IL33R, IL4, IL6, IRF1, JUN, KCNA3, KCTD13, KDM1A, KDM6B, KMT2A, LAMP1, LAMP2, LEAP2, LIPG, LPAR3, LPL, LTF, LYN, MAP2K1, MAP3K5,
MAPK14, MAPK8, MAPK9, MBL2, MBL3P, MCL1, MIF, MIR146A, MIR199A2, MIR214, MLLT3, MMP1, MMP2, MMP9, MTOR, NCOA2, NFE2L2, NFKB1, NFKBIA, NLRP3, NOTCH1, NOTCH2, NR1H2, NR1H3, NUCLEOLIN,
OLR1, PADI2, PANX1, PDIA3, PECAM1, PLAU, PLIN2, PLIN3, PON1, PPARA, PPARG, PPT1, PRKACA, PRKCA, PTGDR, PTGS1, PTGS2, PTPN2, PYCARD, RAC1, RACK1, RELA, RLN1, S100A12, SCARB1,
SIRT1, SLC2A1, SLC2A3, SLC2A5, SLC30A6, SLC30A7, SLC44A1, SOD3, SORL1, SPI1, SPP1, SRA1, SREBF1, ST14, STAT3, SYK, TACR1, TFPI2, TGFB1, TGM2, TIMP1, TLR1, TLR10, TLR2, TLR3,
TLR4, TLR5, TLR7, TLR8, TLR9, TNF, TNFRSF10A, TNFSF13, TNFSF13B, TP53, TRAF6, VCAM1, VEGFA
